Organism: Homo sapiens
Source: Harmonizome dataset CCLE Cell Line Gene Mutation Profiles
Set type: cell line
Association: gene-cell line associations by mutation of gene in cell line
Measurement: gene mutation by hybrid capture sequencing

Genes (137):
- AAK1 (AP2 associated kinase 1)
- ADAM28 (ADAM metallopeptidase domain 28)
- ADCK1 (aarF domain containing kinase 1)
- AFF3 (ALF transcription elongation factor 3)
- AKAP12 (A-kinase anchoring protein 12)
- ALK (ALK receptor tyrosine kinase)
- ALPK1 (alpha kinase 1)
- AMER1 (APC membrane recruitment protein 1)
- APBB1IP (amyloid beta precursor protein binding family B member 1 interacting protein)
- ARHGDIB (Rho GDP dissociation inhibitor beta)
- ASPH (aspartate beta-hydroxylase)
- BICRA (BRD4 interacting chromatin remodeling complex associated protein)
- BIK (BCL2 interacting killer)
- C1QTNF12 (C1q and TNF related 12)
- CACNB2 (calcium voltage-gated channel auxiliary subunit beta 2)
- CAMKK2 (calcium/calmodulin dependent protein kinase kinase 2)
- CARS1 (cysteinyl-tRNA synthetase 1)
- CD44 (CD44 molecule (IN blood group))
- CDK3 (cyclin dependent kinase 3)
- CFI (complement factor I)
- CHIC2 (cysteine rich hydrophobic domain 2)
- CHRNA5 (cholinergic receptor nicotinic alpha 5 subunit)
- CLTCL1 (clathrin heavy chain like 1)
- COL3A1 (collagen type III alpha 1 chain)
- CSNK2A2 (casein kinase 2 alpha 2)
- CXCL12 (C-X-C motif chemokine ligand 12)
- CYLD (CYLD lysine 63 deubiquitinase)
- DMPK (DM1 protein kinase)
- DST (dystonin)
- EDNRA (endothelin receptor type A)
- EDNRB (endothelin receptor type B)
- EGFR (epidermal growth factor receptor)
- EIF3A (eukaryotic translation initiation factor 3 subunit A)
- EPHA6 (EPH receptor A6)
- EPHA8 (EPH receptor A8)
- EPHB1 (EPH receptor B1)
- ERBB4 (erb-b2 receptor tyrosine kinase 4)
- ETV1 (ETS variant transcription factor 1)
- ETV6 (ETS variant transcription factor 6)
- FANCC (FA complementation group C)
- FGFR3 (fibroblast growth factor receptor 3)
- FLNA (filamin A)
- FLNB (filamin B)
- FMN2 (formin 2)
- FN1 (fibronectin 1)
- FOXP1 (forkhead box P1)
- GLYATL2 (glycine-N-acyltransferase like 2)
- GRIA3 (glutamate ionotropic receptor AMPA type subunit 3)
- GRK7 (G protein-coupled receptor kinase 7)
- GUCY2C (guanylate cyclase 2C)
- HDAC6 (histone deacetylase 6)
- HERC2 (HECT and RLD domain containing E3 ubiquitin protein ligase 2)
- HIF1A (hypoxia inducible factor 1 subunit alpha)
- IL17RD (interleukin 17 receptor D)
- ILK (integrin linked kinase)
- ITGB1 (integrin subunit beta 1)
- ITPR1 (inositol 1,4,5-trisphosphate receptor type 1)
- ITPR2 (inositol 1,4,5-trisphosphate receptor type 2)
- KAT6B (lysine acetyltransferase 6B)
- KMT2C (lysine methyltransferase 2C)
- LATS2 (large tumor suppressor kinase 2)
- LRP1B (LDL receptor related protein 1B)
- LRP2 (LDL receptor related protein 2)
- LRRK2 (leucine rich repeat kinase 2)
- LTK (leukocyte receptor tyrosine kinase)
- MAML3 (mastermind like transcriptional coactivator 3)
- MAP2K3 (mitogen-activated protein kinase kinase 3)
- MAP3K1 (mitogen-activated protein kinase kinase kinase 1)
- MAP3K14 (mitogen-activated protein kinase kinase kinase 14)
- MAP3K5 (mitogen-activated protein kinase kinase kinase 5)
- MAP3K9 (mitogen-activated protein kinase kinase kinase 9)
- MAPK14 (mitogen-activated protein kinase 14)
- MAST2 (microtubule associated serine/threonine kinase 2)
- MECOM (MDS1 and EVI1 complex locus)
- MLLT3 (MLLT3 super elongation complex subunit)
- MPPED2 (metallophosphoesterase domain containing 2)
- MYLK (myosin light chain kinase)
- MYO3B (myosin IIIB)
- MYT1 (myelin transcription factor 1)
- NCAM1 (neural cell adhesion molecule 1)
- NCOA2 (nuclear receptor coactivator 2)
- NCOA3 (nuclear receptor coactivator 3)
- NEK3 (NIMA related kinase 3)
- NF1 (neurofibromin 1)
- NIPBL (NIPBL cohesin loading factor)
- NLRP1 (NLR family pyrin domain containing 1)
- NOTCH1 (notch receptor 1)
- NOTCH2 (notch receptor 2)
- NPAP1 (nuclear pore associated protein 1)
- NPM1 (nucleophosmin 1)
- NPR1 (natriuretic peptide receptor 1)
- NPRL2 (NPR2 like, GATOR1 complex subunit)
- NR1H2 (nuclear receptor subfamily 1 group H member 2)
- NUAK1 (NUAK family kinase 1)
- NUP210 (nucleoporin 210)
- PAX3 (paired box 3)
- PDE4DIP (phosphodiesterase 4D interacting protein)
- PDGFRA (platelet derived growth factor receptor alpha)
- PGR (progesterone receptor)
- PIK3C2G (phosphatidylinositol-4-phosphate 3-kinase catalytic subunit type 2 gamma)
- PKHD1 (PKHD1 ciliary IPT domain containing fibrocystin/polyductin)
- PNCK (pregnancy up-regulated nonubiquitous CaM kinase)
- PPM1E (protein phosphatase, Mg2+/Mn2+ dependent 1E)
- PPP1R3A (protein phosphatase 1 regulatory subunit 3A)
- PRDM16 (PR/SET domain 16)
- PRKCA (protein kinase C alpha)
- PRKDC (protein kinase, DNA-activated, catalytic subunit)
- RECQL4 (RecQ like helicase 4)
- RFC4 (replication factor C subunit 4)
- ROCK1 (Rho associated coiled-coil containing protein kinase 1)
- RPS6KA5 (ribosomal protein S6 kinase A5)
- RPS6KA6 (ribosomal protein S6 kinase A6)
- RYK (receptor like tyrosine kinase)
- SBDS (SBDS ribosome maturation factor)
- SIK2 (salt inducible kinase 2)
- SKP2 (S-phase kinase associated protein 2)
- SLC22A15 (solute carrier family 22 member 15)
- SMAD4 (SMAD family member 4)
- SOX2 (SRY-box transcription factor 2)
- STK31 (serine/threonine kinase 31)
- STK38L (serine/threonine kinase 38 like)
- TAB1 (TGF-beta activated kinase 1 (MAP3K7) binding protein 1)
- TAF1L (TATA-box binding protein associated factor 1 like)
- TENM1 (teneurin transmembrane protein 1)
- TEX14 (testis expressed 14, intercellular bridge forming factor)
- TOP2A (DNA topoisomerase II alpha)
- TP53 (tumor protein p53)
- TRIM24 (tripartite motif containing 24)
- TRIO (trio Rho guanine nucleotide exchange factor)
- TRPS1 (transcriptional repressor GATA binding 1)
- TSC1 (TSC complex subunit 1)
- TSHR (thyroid stimulating hormone receptor)
- TTN (titin)
- TWF1 (twinfilin actin binding protein 1)
- USP6 (ubiquitin specific peptidase 6)
- VEGFC (vascular endothelial growth factor C)
- ZNF521 (zinc finger protein 521)

Gene list: KYSE450
disease: carcinoma, squamous cell (Cell Line Ontology, CLO_0007134)
